Organism: Homo sapiens
Source: DisGeNET, all sources
Class: Neoplastic Process

Score below 0.1, mostly text-mined (50):
ABL1, HLA-B, HLA-C, HLA-DPB1, MLH1, MTTP, SCT, ARR3, CASR, RUNX1, CD1A, CD19, CD34, CD68, CEBPA, CSF3, CSRP2, CXADR, DHX15, ETV6, FLT3, FUT1, GEM, HCK, IFNG,
KIR2DS1, KIR3DL1, KIR3DS1, LMO2, KMT2A, MME, MTHFR, NGFR, NRAS, PAX5, PRKAR1A, RFC1, S100A1, S100B, SPG7, TAC1, TPMT, NR1I3, CASP8AP2, TRIM13, IGF2BP3, PRAME, ASPG, MIR27A, CXADRP1

Disease: Leukaemia recurrent
UMLS: C0920028
